# retinal cell programmed cell death

Organism: Danio rerio
Source: ZFIN single-gene phenotypes, by affected structure or process
Aspect: biological process

Programmed cell death that occurs in the developing retina.

Genes whose perturbation gives this phenotype (3):
- atp6ap1b (ATPase H+ transporting accessory protein 1b): (increased rate) atp6ap1b<hi112Tg/hi112Tg> ZDB-PUB-081008-15
- atp6v0d1 (ATPase H+ transporting V0 subunit d1): (increased rate) atp6v0d1<hi2188bTg/hi2188bTg> ZDB-PUB-081008-15
- banp (BTG3 associated nuclear protein): (increased frequency) banp<rw337/rw337> ZDB-PUB-220810-2

Identifier: GO:0046666
Synonyms: programmed cell death, retina cells; programmed cell death, retinal cells; retina cell programmed cell death; retina programmed cell death; retinal programmed cell death
Parent terms: is a programmed cell death involved in cell development; part of eye morphogenesis
